microRNA set: GO0030174 regulation of dna dependent dna replication initiation
Species: Homo sapiens
Database: miEAA, miRWalk GO mature

microRNAs (6):
hsa-miR-132-3p hsa-miR-186-5p hsa-miR-192-5p hsa-miR-193b-3p hsa-miR-20a-5p hsa-miR-215-5p
